IGSF3 (Homo sapiens): relations recorded in MSigDB transcription factor motif sets

IGSF3 has its expression controlled by CRX; JUN; MYOG; PAX4; PITX2; TCF3; ZNF384.